Organism: Aspergillus nidulans FGSC A4
Source: Gene Ontology annotations
Aspect: molecular function
Evidence codes: IBA biological aspect of ancestor; IDA direct assay; IEA electronic annotation

Genes annotated directly (1):
- coaT (acetyl-CoA hydrolase ACH1): enables, IDA PMID:19298859; IBA; IEA

GO term: acetate CoA-transferase activity
Catalysis of the reaction: an acyl-CoA + acetate = a carboxylate + acetyl-CoA.
Identifier: GO:0008775
Parent terms: is a CoA-transferase activity
